Organism: Homo sapiens
Source: Enrichr library Rare Diseases AutoRIF ARCHS4 Predictions
Set type: genes associated with a disease
Resource: https://amp.pharm.mssm.edu/geneshot/

Genes (200):
AC000367.1, ADORA3, AGO2, AKT3, ALDH18A1, ALMS1, AMFR, ANGPTL7, ANKRD17, ARHGEF10, ARIH1, ASCC3, ASPM, ATF6, ATP9B, AVL9, BAZ1B, BIRC6, BMPR1A, BPNT1, CACNA1A, CACNA2D1, CADPS, CAMSAP2, CAND1,
CBX5, CENPF, CEP41, CFAP251, CHAD, CKAP5, COCH, COL10A1, CPLANE1, CRB1, CTD-2062F14.2, CTNNB1, CTPS1, DHX33, DHX9, DMP1, DNMT3A, DST, DYNC1H1, EIF3A, ENAH, ENPP1, EXTL3, FANCC, FANCD2,
FEM1A, FMNL3, FOXK1, FRYL, FUBP1, G3BP1, GBP1P1, GCN1, GMFB, GPR35, HEATR1, HERC2, HMGN1P14, HNRNPU, HS2ST1, HSP90AB7P, HTATSF1P1, HUWE1, IBA57, IBSP, ICE1, IL4I1, ILDR2, INCENP, IPO5,
IPO7, IQGAP3, KAT6A, KCTD16, KIF1B, KMT2A, KPNB1, LARS1, LCMT2, LGR4, LHFPL4, LPIN3, LRP6, MACF1, MARCKSL1P2, MDN1, MEPE, MFN1, MGA, MIB1, MIX23, MIXL1, MKI67, MMP16, MORC2,
MPDZ, MTA2, NABP1, NAV3, NEUROD1, NF1, NOVA2, NPTX2, NR1D2, NSD2, NTNG1, NUBPL, NUP155, NUP205, OMD, OPA1, PAN3, PANK3, PCDH17, PCDH7, PCM1, PCNX2, PDCD11, PDGFA, PFAS,
PHEX, PIAS2, PLAG1, PLEKHA3, POLA1, POLE, POLR1A, POLR3A, PRKDC, PRRC2C, PTPN14, QSER1, RAB12, RANBP2, RECQL, RGS16, RIF1, RNF122, RNF168, ROR1, RP11-154D6.2, RP11-24B13.2, RP11-292B8.2, RP11-354K4.1, RP11-358L22.2,
RP11-484L7.1, RP11-628J14.1, RP11-768G7.1, RP11-93O17.2, RP5-928E24.4, RPGRIP1L, RPS3AP40, RRM1, RRP1B, SALL4, SCUBE1, SEMA6C, SENP5, SETD2, SFPQ, SFRP4, SLC60A2P1, SLITRK2, SMC1A, SMIM45, SOST, SPATA4, SRGAP1, SYT14, TBC1D31,
TCAF2, TEAD1, TENM3, TJP1, TMPO, TMTC3, TNFRSF25, TNPO1, TRIO, TRRAP, TTL, UGGT1, URB2, UTP20, VLDLR, VRK3, XPO1, XRCC2, ZBTB46, ZMYM4, ZNF121, ZNF462, ZNF493, ZNF557, ZNF644

Set: Ossicular Malformations familial
